Gene set: Duodenal Ulcer Disease
Species: Homo sapiens
Database: Enrichr library MAGMA Drugs and Diseases
Set type: genes mapped to variants associated with a trait
Resource: https://github.com/nybell/drugsets/tree/main/DATA/GENESETS

Genes (20):
- GSTT1 (glutathione S-transferase theta 1)
- HLA-A (major histocompatibility complex, class I, A)
- HLA-DRA (major histocompatibility complex, class II, DR alpha)
- CYP2D6 (cytochrome P450 family 2 subfamily D member 6 (gene/pseudogene))
- CYP3A4 (cytochrome P450 family 3 subfamily A member 4)
- HLA-B (major histocompatibility complex, class I, B)
- CYP2C19 (cytochrome P450 family 2 subfamily C member 19)
- CYP2C9 (cytochrome P450 family 2 subfamily C member 9)
- POLK (DNA polymerase kappa)
- SLC22A6 (solute carrier family 22 member 6)
- HLA-DRB5 (major histocompatibility complex, class II, DR beta 5)
- SLC15A2 (solute carrier family 15 member 2)
- HLA-DRB1 (major histocompatibility complex, class II, DR beta 1)
- SLC15A1 (solute carrier family 15 member 1)
- NR1I2 (nuclear receptor subfamily 1 group I member 2)
- CYP1A2 (cytochrome P450 family 1 subfamily A member 2)
- IL10 (interleukin 10)
- POLH (DNA polymerase eta)
- HLA-DQB1 (major histocompatibility complex, class II, DQ beta 1)
- HLA-C (major histocompatibility complex, class I, C)
